GTF2B (general transcription factor IIB)
Homo sapiens, ChEA3 tissue library, upper GI

Content: genes co-expressed with the factor in samples of this tissue

Co-expressed genes (300):
RHAG EPB42 CR1L GAPDHP76 ARL4A TMCC2 GYPA SERPINI1 KLF1 HMBS NF1P9 RP11-1084J3.1 NRBF2P3 KRT90P SPDYE22P EEF1DP4 KRTAP5-7 PRDM13 YPEL4 C11orf21 PPIAP31 SPMIP3 GLRX5 PAICSP4 ALAS2
RP11-266L9.1 TRMT112P6 ALOX12P2 RP11-453D16.2 CCNDBP1 ACSM4 TRIM58 AHSP ARG1 HADHAP1 C2orf15 RUNDC3A RP11-32P22.1 AC002543.2 NDEL1 BPIFC NTAN1P3 FECH ATG4A CICP11 TENT5C SLC25A39 SLC25A37 GNGT2 HBQ1
MPP1 DMRT2 HBBP1 AMY1A TMPRSS9 PHOSPHO1 GCM1 LPIN2 TSPAN32 BLVRB HBM SELENBP1 RAB2B TANK OSBP2 ANKRD55 GMPR OAZ1 CYP4X1 SEC62 AMY1B KEL SLC4A1 RP11-428L21.2 LYL1
C9orf78 PLEK2 GYPB TRIM60P18 MRPS35 R3HDM4 FAM217A ATP13A5 ACP1 MAP1LC3B HEMGN TMEM14B HPS1 ZBTB8A RP11-195F19.5 EIF5 BPGM USP9YP4 GYPC TMEM9B ANKRD26P1 MIMS2 FGFR1OP2 ABCB7 KCNJ10
DCUN1D1 ELOF1 DPM2 SOD1 ATP1A4 PSMF1 SECISBP2 BCL2L1 CD177 RP11-341D18.2 NCOA4 NEIL2 NARF RPL7P24 CHID1 TTLL2 SCN2B CDKN2D ARL13B UBB ZNF439 FLCN RPL21P122 ANK1 SLC2A1
TCL1A FABP7 GGNBP1 H2BC11 FAM181B PIM1 LHPP SEC14L3 CEP97 RNF187 U2AF1L4 OST4 AKR1B15 ZNF451 RP11-147I3.1 GUK1 MYL4 TXNDC17 HBB ATG14 MED16 TESC YTHDF2P1 CA13 FBXW4P1
NT5DC4 CTD-2319I12.10 PLIN5 ZNF556 PLA2G2C SPHAR SERBP1P1 RP11-74M13.4 SLC18A1 E2F2 GABARAPL2 DYRK3 RNF123 TEC CCNB3P1 SEPTIN7P2 KIAA1586 MSMO1 GJA9 PHB1P19 ERMAP ISCU FIP1L1 CHMP1B RSAD2
TRPV2 PPME1 GCKR RAD23A IQCF3 CPEB4 UCP2 CASP16P CHST11 GDF5-AS1 GADD45GIP1 CFAP53P1 DYNLL1 RP11-874G11.1 TRPC6 TTC21B GAB4 UBE2O SRSF7 RPL7AP28 INTS4 COG2 NPIPB7 METTL21EP AC104389.1
MIEN1 MRPL22 MTCYBP12 CCDC144BP RP11-433A19.2 RIPOR3 FIS1 LGSN RP11-793K1.1 PRRX1 RANP4 RP11-312A15.3 MRPL14 ZNF544 NFE2 MARCHF8 DNAAF6 CWC22 GPR146 MLANA HBP1 MYO18A PPOX GAPDHP1 MED10
KCNK5 FBXO36 RARRES1 POM121L1P DCAF4 KB-1980E6.2 PTGES3L SPTA1 RNF11 RP11-463D19.2 RHD PPP2R2A NAP1L6P RP11-925D8.1 RPL7P38 VCF1 CD248 SDS STMP1 MRPL18 RP11-820K3.2 FNBP1P1 VPS28 MAP2K3 GABARAP
ATP5MG RP11-254G11.1 ASZ1 CHMP5 UBE2K MOSPD1 ASCC2 AD000671.6 RIOK3 CTB-33G10.1 SELENOK SPTB ZNF746 UVSSA TMX3 RPS11P6 SOHLH2 RPS7P15 TJAP1 GTF2A2 RBX1 B3GNT9 ZNF781 PSMB4 FAM171A2
CCDC62 GHITM RP11-29H23.5 TMEM236 RP11-252A24.2 SCGB2B2 ZNF44 TCP11L2 COX4I2 ANGPT4 NDUFAB1 DCK RP3-522D1.2 ECD PCBD1 MORC3 RP3-403A15.1 HSPB2-C11orf52 PPP2R5B NTN5 RP11-481E4.1 AC004824.1 AC004824.2 BSG ZSWIM7
